Disease: sitosterolemia 2
Species: Homo sapiens
Database: Alliance of Genome Resources disease annotations
Description: A sitosterolemia that has material basis in homozygous or compound heterozygous mutation in the ABCG5 gene on chromosome 2p21.
Identifier: DOID:0060983
Synonyms: ABCG5-related condition; STSL2
Parent terms: is a sitosterolemia
Evidence codes: IAGP association of genotype and phenotype

Associated genes (1):
- ABCG5 (ATP binding cassette subfamily G member 5): implicated, IAGP
